Organism: Homo sapiens
Source: Harmonizome dataset DisGeNET Gene-Disease Associations
Set type: disease
Association: gene-disease associations curated from genetic association studies
Measurement: genetic association by data aggregation from genome-wide association and other genetic association studies

Genes (167):
BNIP3, OLIG2, FLVCR1, GABPA, TBPL1, IL25, COL3A1, HAVCR1, MBP, CBS, TRPV1, PIK3CB, PIK3CG, AKT1, ADIPOQ, HSPB1, TNFRSF12A, MYDGF, IL6, GPT, PROC, SLC2A1, RARRES2, MT1B, HIF1A,
ENO2, HSPB3, MB, EPO, IRAK4, IGF1, PIK3CD, CTRL, ACVR2B, NGB, NEFL, NUP62, CSRNP1, MCU, LOC102724560, MAPT, SOD2, NLRP3, EPHB2, TEK, P2RX7, CIRBP, PCYT1A, ERN1, IL16,
APC, APOE, MAPK1, MTOR, NEUROG2, CMKLR1, BECN1, IL17A, AGT, UCHL1, MT1X, NMNAT3, TACR3, NR3C1, MT1A, RBM3, LEP, NANOS2, PIK3CA, HSPA4, IL27, GC, CCL2, MPO, MT1F,
HSPB2, SPPL3, MT1M, SLC1A2, GSN, ADM, LRRC25, SOX10, GFAP, MT1E, CAT, TGFBR1, TLR9, IGF2BP2, UBC, GYPC, ARHGEF5, HMOX1, SLC2A3, MTNR1A, XIAP, RPS27A, LGALS3, CLDN10, HMBS,
CD200, NOS2, HMGB1, CEBPZ, TGFB1, FGF1, IL18, C3AR1, S100A1, PTGS2, SIRT1, GSK3B, IL17D, CRP, NPR2, S100B, IL4, CLDN7, FGF21, C5AR1, DCTN4, TLR4, GTF2H1, KHDRBS1, TLX2,
BDNF, TSC2, TRPM2, CLDN1, IL1B, MAP1LC3B, AVP, TPI1, IRAK1, NFE2L2, THY1, IRF4, ATG7, SOD1, OCLN, ISYNA1, DUSP5, AP4B1, MT1H, TYRP1, VEGFA, CD34, SQSTM1, IL10, SLC12A2,
TIMELESS, LAMP1, EZH2, MMP9, PKM, KLLN, AQP4, GPX1, OLR1, MAPK8, KCNJ13, IMMP2L, PGF, NOS3, MOCS2, GH1, MT1G

Set: Hypoxic-Ischemic Encephalopathy
Link: https://www.disgenet.org/browser/0/1/0/C0752304
